Organism: Mus musculus
Source: Mouse Genome Informatics, Mammalian Phenotype annotations of single-gene genotypes

Genes whose perturbation gives this phenotype (8):
- E330023G01Rik (RIKEN cDNA E330023G01 gene): E330023G01Rik<Tn(pb-Act-RFP)1.1Zhu>/E330023G01Rik<Tn(pb-Act-RFP)1.1Zhu> PMID:24565867
- Far (first arch): Far/Far PMID:7440954
- Fgfr2 (fibroblast growth factor receptor 2): Fgfr2<m1Sgg>/Fgfr2<m1Sgg> PMID:20503384
- Fgfr3 (fibroblast growth factor receptor 3): Fgfr3<tm1.1Aomw>/Fgfr3<tm1.1Aomw> PMID:19086028; Fgfr3<tm1.1Aomw>/Fgfr3<+> PMID:19086028
- Foxc2 (forkhead box C2): Foxc2<tm1Miu>/Foxc2<tm1Miu> PMID:9409679
- Foxf2 (forkhead box F2): Foxf2<tm1Miu>/Foxf2<tm1Miu> PMID:12812790
- Gli3 (GLI-Kruppel family member GLI3): Gli3<tm1Urt>/Gli3<tm1Urt> PMID:11978771
- Irf6 (interferon regulatory factor 6): Irf6<clft1>/Irf6<clft1> PMID:20196077

Further genes annotated to more specific terms (23):
Dlx5, Tbx22, Kcnj13, Jag2, Wdr19, Rspo2, Prrx1, Eya1, Mn1, Arid5b, Pax9, Dlx2, Tiparp, Csrnp1, Msx1, Memo1, Sgpl1, Schip1, Ednrb, Gli2, Zfp950, Vax1, Cyp51

Phenotype: abnormal palatine bone horizontal plate morphology
any structural anomaly of the bony plate of the palatine bone that normally fuses with maxillary shelf to form secondary (hard) palate
Identifier: MP:0004537
Synonyms: abnormal horizontal plate; abnormal palatal process of palatine bone; abnormal palatine palatal process; abnormal palatine shelf morphology
Parent terms: is a abnormal palatine bone morphology; is a abnormal palate bone morphology
Child terms with annotated genes: absent palatine bone horizontal plate (14); decreased palatine bone horizontal plate size (11)
